Organism: Drosophila melanogaster
Source: Alliance of Genome Resources curated wild-type expression

Genes expressed here (7):
- Gr5a (Gustatory receptor 5a): (adult stage, in situ reporter) PMID:17728758; (adult stage, in situ reporter) PMID:15202999
- Gr64e (Gustatory receptor 64e): (adult stage, in situ reporter) PMID:22057190
- Gr66a (Gustatory receptor 66a): (adult stage, in situ reporter) PMID:27145030
- Ir56d (Ionotropic receptor 56d): (adult stage, in situ reporter) PMID:30315166; (adult stage, in situ reporter) PMID:25123314
- Ir76b (Ionotropic receptor 76b): (adult stage, in situ reporter) PMID:28099851; (adult stage, in situ reporter) PMID:30315166
- nompC (no mechanoreceptor potential C): (adult stage, in situ reporter) PMID:30315166
- Obp19d (Odorant-binding protein 19d): (adult stage, immunohistochemistry) PMID:11456419

Further genes annotated to more specific terms (4):
- Gr64c (Gustatory receptor 64c)
- Gr61a (Gustatory receptor 61a)
- Gr64f (Gustatory receptor 64f)
- Gr64b (Gustatory receptor 64b)

Structure: labellar taste peg
Gustatory peg between the cuticular folds of pseudotrachea of the adult labellum. They measure around 4um in length with a distal shaft of about 2.5um arising from a base that is 1-1.5um high. They are innervated by one chemosensory neuron and one mechanosensory neuron.
Identifier: FBbt:00004163
Synonyms: interpseudotracheal organ; medial taste peg of labellum; taste papilla; taste peg sensillum
Parent terms: is a adult labellum sensillum; is a gustatory sensory organ; is a eo-type sensillum
Child terms with annotated genes: pseudotracheal taste peg (6)
